Organism: Homo sapiens
Source: miEAA, HMDD precursor

microRNAs (6):
- hsa-mir-126
- hsa-mir-148a
- hsa-mir-150
- hsa-mir-326
- hsa-mir-483
- hsa-mir-495

microRNA set: Thrombosis
